mitotic spindle organization
Candidozyma auris, Gene Ontology annotations

A process that is carried out at the cellular level which results in the assembly, arrangement of constituent parts, or disassembly of the microtubule spindle during a mitotic cell cycle.

Identifier: GO:0007052
Synonyms: mitotic spindle organisation; spindle organization and biogenesis during mitosis
Parent terms: is a spindle organization; is a microtubule cytoskeleton organization involved in mitosis
Child terms with annotated genes: mitotic spindle elongation (5); mitotic spindle formation (spindle phase one) (2); mitotic spindle assembly (8)
Aspect: biological process
Evidence codes: IEA electronic annotation

Genes annotated directly (1):
- B9J08_004499: acts upstream of or within, IEA

Further genes annotated to more specific terms (8):
B9J08_001297, B9J08_002064, B9J08_002403, B9J08_002876, B9J08_003034, B9J08_003220, B9J08_004970, B9J08_005130
